GO term: terminal bouton
Species: Caenorhabditis elegans
Database: Gene Ontology annotations
Description: Terminal inflated portion of the axon, containing the specialized apparatus necessary to release neurotransmitters. The axon terminus is considered to be the whole region of thickening and the terminal bouton is a specialized region of it.
Identifier: GO:0043195
Synonyms: bouton; presynaptic bouton; synaptic bouton; terminal button
Parent terms: is a presynapse; part of axon terminus
Child terms with annotated genes: type I terminal bouton (1)
Aspect: cellular component
Evidence codes: IBA biological aspect of ancestor

Genes annotated directly: is active in, IBA (7):
apd-3, cat-1, cpx-1, hen-1, T14E8.2, unc-13, unc-17

Further genes annotated to more specific terms (1):
- dnj-14 (J domain-containing protein)
